Set: MP_ABNORMAL_RETINA_OUTER_NUCLEAR_LAYER_MORPHOLOGY
Species: Mus musculus
Database: MSigDB 2026.2.Mm, Mammalian Phenotype Ontology
Description: any structural anomaly of the retinal layer that contains the nuclei and cell bodies of rods and cones
Exact source: MP:0003731

Members (267):
9930012K11Rik, Aak1, Abca4, Abcb5, Adgrg1, Adgrg7, Adipor1, Agpat3, Agtpbp1, Ahi1, Aif1l, Aipl1, Alms1, Ambra1, Apoe, Arl3, Arl6, Arl6ip6, Arsg, Asic3, Asrgl1, Atf6, Atoh7, Atp13a4, Atp1b2,
Atp8a2, Atxn7, Bbs1, Bbs10, Bbs12, Bbs2, Bbs7, Bcl7b, Bicdl1, Bmp4, Brd4, Bsg, C1qtnf5, C3ar1, Cabp4, Cacna1f, Cacna2d4, Cc2d2a, Ccdc181, Ccdc28b, Ccdc66, Ccl2, Ccnt2, Ccr2, Cct2,
Cd36, Cd46, Cep19, Cep250, Cep290, Cep63, Cep76, Cep78, Cerkl, Cfap418, Chm, Chsy1, Cidea, Ckap5, Clcc1, Clcn2, Clcn7, Cln8, Clpsl2, Cnga1, Cngb1, Cox14, Crb1, Crx, Cstb,
Ctnna1, Ctsh, Cx3cr1, Cyp4v3, Dazap2, Dnajc5, Dnd1, Dscaml1, Dyrk1b, E2f1, Efcab14, Eif2b5, Eif4h, Elovl4, Eml2, Epg5, Erc2, Ercc1, Fam161a, Fbxw9, Fkrp, Fos, Foxf2, Fscb, Fscn2,
Gdf5, Ginm1, Gins4, Gkap1, Gnat1, Gnb1, Gngt1, Gngt2, Gpr75, Gstz1, Gt(ROSA)26Sor, Guca1a, Hibadh, Hkdc1, Hmga1, Hmmr, Hnrnpab, Hsp90aa1, Il6, Impdh1, Impg2, Ino80d, Irf3, Irs2, Itgb8,
Jcad, Kcnb1, Kcnj15, Kcnv2, Klf12, Large1, Lgr4, Lmo7, Lpcat1, Lrat, Lrp5, Mab21l1, Map1b, Map3k1, Mapk8, Mbd2, Mboat4, Mccc1, Mcoln1, Mdm1, Mef2d, Mertk, Mfrp, Mfsd2a, Mif4gd,
Mirc35hg, Mpp2, Msi1, Mtcl2, Naglu, Ncam1, Ndp, Nek1, Nlrp2, Nmnat1, Nphp1, Nphp4, Nr2e1, Nr2e3, Nrl, Nudt5, Nxnl1, Oat, Opa3, Orai3, Otx2, Pank2, Pcare, Pcdh15, Pcif1,
Pde4dip, Pde6a, Pde6b, Pde6d, Pfdn5, Phlpp1, Pigq, Plscr1, Pmepa1, Pnpla2, Poglut1, Polr1a, Pomgnt1, Pou4f2, Ppt1, Prcd, Prom1, Prph2, Ptpn6, Puf60, Rab28, Rbp3, Rbp4, Rd3, Rdh13,
Reep6, Rho, Rimoc1, Rnf38, Rnf44, Rom1, Rp1, Rp1l1, Rp2, Rpe65, Rpgr, Rpgrip1, Rpl24, Rps6kc1, Rras2, Rs1, Rsbn1l, Rspo1, Sdccag8, Sema4a, Sirpa, Sirt1, Sirt6, Slc24a1, Slc44a1,
Slc4a5, Slc4a7, Slc7a14, Smagp, Sod1, Spata7, Stk38, Stra6, Sun1, Syne2, Tead1, Ten1, Timm50, Tlcd3b, Tmem135, Tmem138, Tmem218, Tmem98, Tnrc18, Tonsl, Trib2, Trim59, Trp53bp2, Tspan12, Ttll3,
Ttll5, Tub, Tubgcp4, Tulp1, Ubb, Uchl3, Unc119, Uso1, Vldlr, Whrn, Wipi2, Yipf5, Zbtb5, Zfp160, Zfp592, Zfpl1, Zmym2
